# regulation of monoatomic ion transmembrane transport

Organism: Bos taurus
Source: Gene Ontology annotations
Aspect: biological process
Evidence codes: IEA electronic annotation

Any process that modulates the frequency, rate or extent of the directed movement of ions from one side of a membrane to the other.

Genes annotated directly (3):
- CALHM1 (calcium homeostasis modulator 1): involved in, IEA
- SCN10A (sodium voltage-gated channel alpha subunit 10): involved in, IEA
- KCNJ1 (potassium inwardly rectifying channel subfamily J member 1): involved in, IEA

Further genes annotated to more specific terms (97):
- FXYD6 (FXYD domain containing ion transport regulator 6)
- PSEN2 (presenilin 2)
- F2RL3 (F2R like thrombin or trypsin receptor 3)
- FYN (FYN proto-oncogene, Src family tyrosine kinase)
- FKBP1A (FKBP prolyl isomerase 1A)
- CXCL11 (C-X-C motif chemokine ligand 11)
- SNTA1 (syntrophin alpha 1)
- CAV3 (caveolin 3)
- RYR2 (ryanodine receptor 2)
- FXYD1 (FXYD domain containing ion transport regulator 1)
- CAPN3 (calpain 3)
- SCN1B (sodium voltage-gated channel beta subunit 1)
- GNB2 (G protein subunit beta 2)
- CXCL9 (C-X-C motif chemokine ligand 9)
- NPPA (natriuretic peptide A)
- WNK1 (WNK lysine deficient protein kinase 1)
- STIM1 (stromal interaction molecule 1)
- ANK2 (ankyrin 2)
- FXYD5 (FXYD domain containing ion transport regulator 5)
- AFG3L2 (AFG3 like matrix AAA peptidase subunit 2)
- FHL1 (four and a half LIM domains 1)
- CACNB3 (calcium voltage-gated channel auxiliary subunit beta 3)
- PHB2 (prohibitin 2)
- ATP2A1 (ATPase sarcoplasmic/endoplasmic reticulum Ca2+ transporting 1)
- PML (PML nuclear body scaffold)
- EPO (erythropoietin)
- A0AAA9TJD5
- SNCA (synuclein alpha)
- CHP1 (calcineurin like EF-hand protein 1)
- STAC (SH3 and cysteine rich domain)
- SLC30A1 (solute carrier family 30 member 1)
- KCNAB2 (potassium voltage-gated channel subfamily A regulatory beta subunit 2)
- NEDD4L (NEDD4 like E3 ubiquitin protein ligase)
- FXYD2 (FXYD domain containing ion transport regulator 2)
- IGF1 (insulin like growth factor 1)
- CD19 (CD19 molecule)
- AMIGO1 (adhesion molecule with Ig like domain 1)
- RANGRF (RAN guanine nucleotide release factor)
- WNK4 (WNK lysine deficient protein kinase 4)
- UCP2 (uncoupling protein 2)
- LOC783879 (glutathione S-transferase mu 1)
- DPP6 (dipeptidyl peptidase like 6)
- PLCG1 (phospholipase C gamma 1)
- ATP1B3 (ATPase Na+/K+ transporting subunit beta 3)
- FXYD7 (FXYD domain containing ion transport regulator 7)
- TMEM38A (transmembrane protein 38A)
- AKAP6 (A-kinase anchoring protein 6)
- CALM2 (calmodulin 2)
- KCNS2 (potassium voltage-gated channel modifier subfamily S member 2)
- KCNRG (potassium channel regulator)
- MCUB (mitochondrial calcium uniporter dominant negative subunit beta)
- PTK2B (protein tyrosine kinase 2 beta)
- ANXA6 (annexin A6)
- SCN5A (sodium voltage-gated channel alpha subunit 5)
- UBASH3B (ubiquitin associated and SH3 domain containing B)
- DHRS7C (dehydrogenase/reductase 7C)
- CXCL10 (C-X-C motif chemokine ligand 10)
- GPER1 (G protein-coupled estrogen receptor 1)
- FXYD4 (FXYD domain containing ion transport regulator 4)
- MMP9 (matrix metallopeptidase 9)
- HEPH (hephaestin)
- PRKCE (protein kinase C epsilon)
- CACNG6 (calcium voltage-gated channel auxiliary subunit gamma 6)
- CXCR3 (C-X-C motif chemokine receptor 3)
- CACNG1 (calcium voltage-gated channel auxiliary subunit gamma 1)
- KCNG3 (potassium voltage-gated channel modifier subfamily G member 3)
- BPIFA1 (BPI fold containing family A member 1)
- A0A3Q1MR28
- GRM6 (glutamate metabotropic receptor 6)
- KCNH2 (potassium voltage-gated channel subfamily H member 2)
- COMMD1 (copper metabolism domain containing 1)
- NPSR1 (neuropeptide S receptor 1)
- TMEM38B (transmembrane protein 38B)
- KCNIP4 (potassium voltage-gated channel interacting protein 4)
- KCNAB1 (potassium voltage-gated channel subfamily A regulatory beta subunit 1)
- ATP1B1 (ATPase Na+/K+ transporting subunit beta 1)
- KCNQ1 (potassium voltage-gated channel subfamily Q member 1)
- CALM (calmodulin-like)
- F2R (coagulation factor II thrombin receptor)
- PLN (phospholamban)
- TRPC1 (transient receptor potential cation channel subfamily C member 1)
- MS4A1 (membrane spanning 4-domains A1)
- KCNS1 (potassium voltage-gated channel modifier subfamily S member 1)
- PDPK1 (3-phosphoinositide dependent protein kinase 1)
- ANXA5 (annexin A5)
- CACNA2D1 (calcium voltage-gated channel auxiliary subunit alpha2delta 1)
- KCNN4 (potassium calcium-activated channel subfamily N member 4)
- NEDD4 (NEDD4 E3 ubiquitin protein ligase)
- P2RX4 (purinergic receptor P2X 4)
- CBARP (CACN subunit beta associated regulatory protein)
- SPG7 (SPG7 matrix AAA peptidase subunit, paraplegin)
- FKBP1B (FKBP prolyl isomerase 1B)
- KCNIP3 (potassium voltage-gated channel interacting protein 3)
- LOC112445968 (peptidyl-prolyl cis-trans isomerase FKBP1A-like)
- KCNK16 (potassium two pore domain channel subfamily K member 16)
- OSR1 (odd-skipped related transcription factor 1)
- WNK3 (WNK lysine deficient protein kinase 3)

Identifier: GO:0034765
Synonyms: regulation of ion membrane transport; regulation of transmembrane ion transport
Parent terms: is a regulation of transmembrane transport; is a regulation of monoatomic ion transport
Regulates: regulates monoatomic ion transmembrane transport
Child terms with annotated genes: negative regulation of monoatomic ion transmembrane transport (18); positive regulation of monoatomic ion transmembrane transport (38); regulation of monoatomic cation transmembrane transport (96)
